positive regulation of kinase activity (GO:0033674)
Caenorhabditis elegans, WormEnrichr library GO Biological Process AutoRIF

Set type: genes linked to the term through PubMed papers that mention both

Genes (39):
- aakb-1 (5'-AMP-activated protein kinase subunit beta-1)
- aakg-1 (CBS domain-containing protein)
- aakg-4 (CBS domain-containing protein)
- aakg-5 (CBS domain-containing protein)
- age-1 (Phosphatidylinositol 3-kinase age-1)
- C07E3.9 (Phospholipase A2)
- catp-6 (Cation-transporting ATPase 13A3;Cation-transporting P-type ATPase N-terminal domain-containing protein;putative cation-transporting ATPase catp-6)
- ccf-1 (CCR4-NOT transcription complex subunit 7)
- cdk-1 (Cyclin-dependent kinase 1)
- daf-15 (Raptor N-terminal CASPase-like domain-containing protein)
- daf-16 (Forkhead box protein O)
- daf-2 (Insulin-like receptor subunit beta;Protein kinase domain-containing protein;receptor protein-tyrosine kinase)
- dkf-1 (Serine/threonine-protein kinase dkf-1)
- egg-4 (Inactive protein-tyrosine phosphatase egg-4)
- egg-5 (Inactive protein-tyrosine phosphatase egg-5)
- egl-1 (Programmed cell death activator egl-1)
- F15E6.3 (Glycine-rich cell wall structural protein)
- F37A4.5 (Mov34/MPN/PAD-1 family protein)
- fem-3 (Sex-determination protein fem-3)
- gem-1 (MFS domain-containing protein)
- gld-1 (Female germline-specific tumor suppressor gld-1)
- gld-2 (Poly(A) RNA polymerase gld-2;polynucleotide adenylyltransferase)
- gld-3 (Defective in germ line development protein 3)
- gon-2 (LSDAT_euk domain-containing protein;Transient receptor potential channel)
- hsp-90 (Heat shock protein 90)
- let-23 (Receptor tyrosine-protein kinase let-23;receptor protein-tyrosine kinase)
- let-60 (Ras protein let-60)
- lin-1 (ETS domain-containing protein)
- lin-3 (EGF-like domain-containing protein;Protein lin-3)
- lin-45 (Raf homolog serine/threonine-protein kinase)
- mbk-2 (Dual specificity tyrosine-phosphorylation-regulated kinase mbk-2)
- mpk-1 (Mitogen-activated protein kinase mpk-1)
- mrp-1 (ABC-type glutathione-S-conjugate transporter)
- nhr-49 (NR LBD domain-containing protein;Nuclear hormone receptor family member nhr-49)
- pdhk-2 (putative)
- pmk-1 (Mitogen-activated protein kinase pmk-1)
- prmt-1 (Protein arginine N-methyltransferase 1)
- skn-1 (BZIP domain-containing protein;Protein skinhead-1)
- swsn-4 (SWI/SNF chromatin remodeling complex core catalytic subunit swsn-4)
